# hydranencephaly

Organism: Xenopus tropicalis
Source: Alliance of Genome Resources disease annotations
Evidence codes: IEA electronic annotation

A congenital condition where the greater portions of the cerebral hemispheres and CORPUS STRIATUM are replaced by CSF and glial tissue. The meninges and the skull are well formed, which is consistent with earlier normal embryogenesis of the telencephalon. Bilateral occlusions of the internal carotid arteries in utero is a potential mechanism. Clinical features include intact brainstem reflexes without evidence of higher cortical activity. (Menkes, Textbook of Child Neurology, 5th ed, p307)

Associated genes (1):
- cep55 (centrosomal protein 55kDa): implicated via orthology, IEA based on cep55l (Dre)

Further genes annotated to more specific terms (3):
- slc7a3 (solute carrier family 7 member 3)
- flvcr2 (FLVCR choline and putative heme transporter 2)
- slc7a1 (solute carrier family 7 (cationic amino acid transporter, y+ system), member 1)

Identifier: DOID:4626
Synonyms: Cerebral Hemispheres, Absence, Congenital; Congenital Absence of Cerebral Hemispheres; Hemihydranencephaly; Hydranencephaly with Proliferative Vasculopathy
Parent terms: is a anencephaly
Child terms with annotated genes: multinucleated neurons, anhydramnios, renal dysplasia, cerebellar hypoplasia and hydranencephaly (1); proliferative vasculopathy and hydranencephaly-hydrocephaly syndrome (3)
